Organism: Mus musculus
Source: RegNetwork

Targets (3):
- Dcp1a (decapping mRNA 1A)
- Ddx3x (DEAD box helicase 3, X-linked)
- Rtl1 (retrotransposon Gaglike 1)

Regulator: mmu-miR-433-5p
